Gene list: thyroid hormone generation
Species: Homo sapiens
Database: Harmonizome dataset GO Biological Process Annotations 2023
Description: The formation of either of the compounds secreted by the thyroid gland, mainly thyroxine and triiodothyronine. This is achieved by the iodination and joining of tyrosine molecules to form the precursor thyroglobin, proteolysis of this precursor gives rise to the thyroid hormones. (Gene Ontology, GO_0006590)
Link: http://amigo.geneontology.org/amigo/term/GO_0006590
Set type: biological process
Association: gene-biological process associations from curated gene annotations
Measurement: association by literature curation

Genes (11):
TG FOXE1 SLC5A5 CGA CPQ DUOX2 DUOX1 THPO DIO1 CTSK DIO2
